Organism: Homo sapiens
Source: Enrichr library GTEx Aging Signatures 2021
Set type: genes differentially expressed between older and younger samples
Resource: https://gtexportal.org/

Up-regulated or higher (250):
ZNF683, LINC00885, PAX9, ANKRD34C-AS1, TBX10, LINC00524, PCDHA2, VSTM2A, MYO1A, NUTM1, PRSS3P3, RPRM, COL8A1, POU5F2, HBB, CYP4F60P, BMP3, CCL15, GAS2L1P2, LOC440895, PPFIA2, LINC02388, HBA2, AMH, C4orf50,
GLB1L3, AMYP1, SLC6A19, CALN1, CSMD1, H4C5, CSMD2, NPIPB2, COL11A1, FETUB, DUXAP8, CACNA1S, RHOXF1-AS1, LRRC19, RGS7BP, C1QTNF7, SMG1P4, TFAP2A, MYCBP2-AS1, CIMAP3, H4C14, PIGR, CTSW, ELAVL2, CDH8,
OPCML, NEFL, HSPA1B, LINC00426, TAC3, BMS1P22, ITGBL1, RDM1P5, AMPD1, UBE2U, CEND1, PCDHA4, MMP23A, ST6GALNAC1, RPSAP53, CABCOCO1, VWC2, MSLN, LY9, CCDST, AFAP1-AS1, JCHAIN, EPS8L3, ZNF385B, LETR1,
GPR174, VSX1, AMY1B, MOBP, XIRP1, INHBA, COL24A1, PCDH9, RCVRN, DRC5, MDS2, GABBR2, CCDC178, CCL4L2, COMP, IRX5, LRRC55, RPLP0P11, SFTPA1, SHISA9, RNF113B, LINC02060, H2BC18, RPL23AP87, LOC283194,
PCDHA1, TENT5C-DT, CRISP3, H4C2, SLC14A1, HHIP, LEFTY1, SLC52A1, MOGAT1, RGS1, FREY1, F8, CLRN3, ZNF365, CDH17, CXCL9, SHH, FRMPD2, LOC646588, SLC35G5, CDKN2A, SFTPB, HHIP-AS1, SLC4A1, GATA5,
LEP, LINC01133, SHC3, RTP5, CRISP2, GPR18, GPR15, RPL21P46, MTATP6P26, SNORD14E, RADIL, NKX2-8, BMS1P7, RETREG1-AS1, RBFOX1, SLC5A7, PCDHA9, SEMA3E, FAM225A, LYPLAL1-DT, SALL1, LHX9, MAP3K2-DT, KLRC4, RXFP1,
NHERF4, GABRA4, C20orf203, COX8C, CSN1S1, CRISPLD1, DUOXA2, CCL4, ESPN, MTHFD2P1, RSPO1, BBOX1, UTS2B, FCGR3B, CAMK4, VN1R51P, PNMA5, HBD, GLI1, SLC22A16, MIA, KLRK1, CCL28, PTCHD4, LINC00924,
SHOX2, HBA1, PLS3-AS1, BMP7, CXCR4, ALK, CD69, SOX2-OT, LINC02212, VNN1, RPL5P5, MIR1-1HG, LOC101927020, IBSP, MCF2, INHBE, LHFPL7, SPATA18, USH1G, FUT9, GPR25, C3P1, CLPSL1, PTPRD-AS1, SOSTDC1,
ST6GALNAC4P1, TCN1, MIR124-1HG, CD96, RPL17P26, FOXL2, LOC100420864, RPS16P4, SYT6, SPDEF, CPNE7, PPY, L1TD1, LNCTAM34A, ABCC12, SLC24A2, SIX1, MOG, ZNF536, C1QL2, MKX, FRZB, GALNT5, KIF26B-AS1, MYBPC1,
ADGRF5P1, TNMD, EPHA6, PRLHR, CHST4, SMARCE1P5, ONECUT2, CAPN8, SERTM1, EDA2R, HSPA1A, LOC157273, BCO1, LY6G6C, NUGGC, LOC100288001, LRRTM1, COL10A1, ACTN3, SULT1C5P, FOXQ1, PRMT8, NR4A1AS, LDHC, ZIC1

Down-regulated or lower (250):
ACTBP14, ADRB3, AGTR2, ALDOB, ANGPTL4, ANKRD30B, AP2B1P1, APOA5, ATP4A, ATP4B, ATP5PBP1, ATP6V0A4, BAALC-AS2, BCL2L10, BNIP3P40, BRINP2, C11orf91, C16orf82, C19orf81, C4B, CACNG2, CCDC144BP, CCDC144NL, CCL13, CCL2,
CFAP45, CFHR1, CFHR3, CIR1P2, CLCA1, CLCA2, CLCA4, CLDN6, CLEC4G, COL6A6, CPXM1, CRNN, CXCL1, CXCL2, CXCL8, CXXC5-AS1, CYP4A22, DANT2, DEFA4, DEFB119, DGKK, DMBT1L1, DNMBP-AS1, DOCK7-DT, EFNA2,
EIF2AP4, EN2, F3, FAM106A, FAM228A, FAM99B, FBN2, FCN2, FGA, FGB, FIGLA, FOSL1, FOXE1, FOXI1, FSCB, G6PC1, GJD2, GPC5-AS1, GPS2P1, GSTT2, GTF2A1L, H19, HAMP, HAO2, HBZ,
HNRNPA3P11, HOXC12, HSD3B2, HTR3A, HYAL4, IAPP, IGF2, IGF2BP3, IGFL2-AS1, IL31RA, IL33R, IL36RN, ISX, KDM4E, KIAA1210, KISS1R, KRT13, KRT18P29, KRT18P68, KRT4, KRT6A, KRT6C, KRT8P14, LCN15, LIF-AS2,
LILRB5, LINC00319, LINC00632, LINC00939, LINC01224, LINC01460, LINC01467, LINC01475, LINC01722, LINC01886, LINC02106, LINC02207, LINC02475, LIPF, LNCOG, LOC100419928, LOC100420057, LOC100421091, LOC101927314, LOC101929427, LOC102724701, LOC102724843, LOC339685, LOC400553, LOC643709,
LUCAT1, LURAP1L-AS1, MEDAG, MEP1A, MGC12916, MIR17HG, MIR22HG, MIR670HG, MOV10L1, MT1A, MTOR-AS1, MYPN, NAP1L1P3, NDST3, NEFM, NGB, NKX6-3, NMRAL2P, NOC2LP1, NR0B1, NXPE1, NXPE4, OR52B2, P2RY6, PARM1-AS1,
PGA3, PGPEP1L, PKD1P2, PM20D1, PNLIPRP3, POMC, POTEJ, POU1F1, PRM1, PRSS56, PSPC1P1, PTX3, RAP2CP1, RBBP8P2, RBM44, REG1B, REG3G, RGS2, RLIMP1, RN7SL127P, RN7SL236P, RN7SL473P, RN7SL477P, RN7SL4P, RN7SL600P,
RNA5SP439, RNU2-28P, RNU6-2, ROPN1, RPL17P21, RPL17P25, RPL21P17, RPL23AP51, RPL31P11, RPL31P52, RPL6P22, RPL6P4, RPL7P16, RPS12P20, RPS15AP16, RPS2P35, RPS6P11, RTL1, SCAT8, SDR16C5, SEPTIN12, SEPTIN7P10, SEPTIN7P6, SERPINA3, SIGLEC12,
SLC17A6, SLC17A9, SLC22A10, SLC25A36P1, SLC26A7, SLC39A2, SLC47A1P1, SLC4A9, SMIM31, SNHG26, SNORD23, SNORD96A, SNX2P1, SPATA8, SPESP1, SPOCD1, SPRR2A, SPRR2D, SPRR3, SYT15, SYT3, TAFA4, TAT-AS1, TBC1D3F, TDRD9,
TEKT1, TFPI2, TGM3, THRAP3P2, TM4SF1, TM4SF1-AS1, TMEM235, TMPRSS11B, TMPRSS11E, TNFRSF12A, TSPYL6, TUBAL3, TUBBP6, UCP1, UGT2B17, UNC5D, USP32P2, USP41P, USP8P1, VCAM1, VGF, VTRNA1-3, WNT2, YWHAH-AS1, ZNF350-AS1

Set: GTEx Pancreas 20-29 vs 60-69
